# MP:0002803 abnormal operant conditioning behavior

Organism: Mus musculus
Source: Enrichr library MGI Mammalian Phenotype 2017
Set type: genes associated with a phenotype

Genes (9):
Drd1, Drd2, Dtnbp1, Gabrb1, Ghsr, Grin2b, Htr1b, Oprm1, Pomc
